Organism: Mus musculus (genes given as human orthologs)
Source: Harmonizome dataset JASPAR Predicted Mouse Transcription Factor Targets 2025
Set type: transcription factor
Association: target gene-transcription factor associations predicted using known transcription factor binding site motifs
Measurement: association by computational motif search

Genes (2500):
KRTAP4-5, KRTAP4-3, SYCP3, KRTAP4-1, KRTAP10-11, KRTAP5-2, KRTAP5-11, PRAMEF7, DEFA6, VN1R5, KRTAP4-12, ZNF34, HSD3B1, SERPINA3, H2BC13, IFNA7, SPIN2B, KLK1, ALYREF, PRL, LY6S, LOC107987479, CSTA, KRTAP29-1, SPOP,
RNASE3, OR5P2, EIF1AY, IFT70B, CWC22, IMPACT, CDC5L, CYP3A5, RTL8C, FAM9B, TNFRSF10D, FBXW12, OR2T5, KRTAP13-3, APOL3, MRGPRX1, GSDMC, CD300LF, SPCS3, SPNS1, ZNF429, KCNA6, OR5B3, ZNF845, C4A,
TRIM5, H2BC4, CYP4F8, KRTAP1-4, KRTAP3-3, H2AB2, LILRB5, CYP4F12, NDRG3, ZNF780A, OR4C15, SPATA31F1, TSC22D4, GPR25, CYP2S1, OR2AG2, DCAF12L2, PPP1R2B, PRICKLE1, CD74, SLC22A9, CCL21, MBLAC2, BGLAP, RIPPLY1,
SIRPB1, SH3KBP1, POLR2B, H2AC4, UGT1A7, TACR1, XKR4, NGFR, CD209, FEM1C, CES2, PLPP6, HAMP, TRPC5OS, ENO1, DYNLT1, SERPINB9, OAS1, SPRTN, RNF7, NOA1, TCEAL6, GAL3ST3, GRIK5, SLC60A2,
FZD9, TCL1B, SHISA6, RNF26, MARVELD1, NNT, CHST2, CLASP1, LONP1, DLX6, MSANTD5, CHCHD4, SORCS2, ZNF724, KRTAP3-1, DNER, TMEM175, GAK, SLC27A3, CNMD, SPAM1, CLDN9, EXOC8, GADD45A, RPRML,
FA2H, KRTAP16-1, TMEM245, IFNL2, ALPP, CYRIB, STC1, AKR1B10, OR5AN1, SSX4B, SERPINA1, KLRB1, FIBCD1, CELSR1, DIS3L, KLHL32, PORCN, BMP1, NRG1, SERPINB6, FMNL3, NAT8, UNC13D, CORIN, PRSS2,
BCLAF3, VAV3, CLEC2D, POTEA, SELENBP1, DPEP2, HAVCR1, CALML5, EPX, SMARCD3, FLCN, KCTD11, TPSB2, KLK6, KBTBD12, BUB1B-PAK6, GSTM1, NHLRC1, PSMC2, DNAJC2, OR10G3, NPHP4, OBP2B, TSPAN32, MMP19,
MAGEA10, RDH16, SCRIB, DMTF1, LTA, HNF1A, ENTPD1, TCTN3, CERS6, GPR88, TRMU, HHIP, TMEM121B, FRAT1, OR10A3, ASDURF, HID1, DUSP12, PABPC1L2B, MAZ, GSTP1, MARK3, CNKSR3, TMEM65, RSPH6A,
SAXO1, FBXW7, P3H4, KCNA5, SOWAHB, ACAA1, HOMER2, CELA3A, ZBTB5, NPTXR, GZMB, PRR23B, MMP25, NOVA2, CXXC1, CERS1, MAGEB6, GPR62, VTCN1, XXYLT1, BTC, VPREB1, VWA5B1, SYNGAP1, LMBR1,
ASPDH, NTSR1, RHOD, GSDMA, NPW, FUT9, GLDC, GLYCTK, NAALADL1, SCAPER, GDF15, ERC2, ADSS1, GAS2, FAM180A, THRSP, NUDT22, FAIM, ACOT1, ENTREP1, EMX2, KCNG4, FZD1, IRF2BP2, LTBR,
LDHD, KSR2, GGT5, GALP, SCT, ARRDC4, ZC3H14, TIRAP, NMU, SLC10A4, APH1B, KCNK12, SOX8, SLC25A37, SLC2A13, EFNA3, HIGD1C, KIFC1, MMP28, LYNX1, TMPRSS4, RNASE1, TEDDM1, RORA, GBP6,
KLHDC2, EXOC3L2, OR2AK2, CLDN34, NPBWR1, WNT4, KRT33A, LRIG2, CHRFAM7A, SLC35D3, KLC3, CNOT12, NEO1, SGCD, PRDX5, DNAJB1, GNPDA1, RELN, AK1, PDCD4, KDM7A, PLXND1, DDX56, CDK2AP1, TMCC1,
B4GALNT3, LCN2, KCNK16, LHFPL3, FREM2, PLBD2, CCDC185, HSPA1B, CADM2, NPTX1, TRAF3IP3, NPAS3, SRGAP2, IL11RA, PRIMA1, PPY, PDZD2, KCTD8, VSIG10L, GALR1, PRSS41, LRIG1, PELI1, NPR1, HPN,
PKD1, OR14C36, OR10AD1, PAGR1, AOC1, AIPL1, NUDT11, OR8K3, TMEM271, VSX1, GJD3, KLRC1, KRT80, TMEM131L, UTP14C, FAM110A, CNPY3, GPRIN1, S1PR4, RABAC1, TARBP1, BSND, TRIM26, ORM2, NOL6,
DNAAF3, VWA7, OXCT2, RSPH3, TESC, SHISA4, FANCF, SGSH, SLC26A11, GHDC, TRPT1, SPATA25, GJC2, FBP1, IL15, GRK3, DPEP3, RGS9BP, CYP24A1, KPNA2, FYCO1, PTPRCAP, IGFBP7, AGBL1, USF2,
USP38, IL6R, LRTM2, LRRC14B, SPDEF, JADE3, COL6A3, MCU, SLC9A7, ATG4A, MYO18B, TSR1, MRPS34, SLC23A1, DEFB121, SRC, SKI, SEMA3G, CBR1, MAP4K2, CXCL10, ESPN, CASP6, SV2B, NPC1,
TMEM158, ACADM, TAS1R1, JAG2, ZNF740, APBB2, ZC3HAV1L, DLC1, B3GALT4, CPOX, BHLHA9, SOAT2, ANXA6, HCRT, DENND1B, SLC27A1, KRTAP11-1, NOL9, EYA2, RRP1B, ANKRD61, BRIP1, KDM6B, MYCBP2, STYX,
PDHX, FLRT1, OR2AJ1, UBTD1, NFKB1, LTB4R2, BCAN, ALK, HERC6, CMC4, CRTAC1, PDZRN3, NXN, CRH, ARHGAP44, MINK1, CYP4F2, RAET1E, JKAMP, ATP2B4, FBXO33, TUBGCP5, WHRN, TSTD2, PHLDA3,
ADCY9, KRT17, DPCD, PPP1R3F, TFAP4, CYP51A1, SEZ6L, SEPTIN11, EPHA1, NCAPG, TRPA1, SLC25A15, KCNC4, SGK3, CYP21A2, NT5C3B, GPR12, LPAR2, SSH2, ZBP1, CC2D1B, TMEM42, CFAP20DC, KCNE5, SLC75A1,
SRPX, POLRMT, C1D, RAB17, FGF12, CAMK2G, TAGLN3, ARHGEF39, TMEM229A, ADH6, NXF2, TEX10, QRFPR, NLGN2, H4C15, RAB27A, PEMT, CPNE3, BIRC5, TTLL3, CRTAP, CD55, GREB1L, VSIR, GPRIN2,
CES3, YWHAZ, RFESD, LIN7B, NDUFC1, PTPN7, SYSRN, SOCS6, MLLT3, ARHGAP26, DSC3, NEUROG1, AVPR1A, ADAM32, WNT3, TRARG1, GPR26, LENEP, CYP2A7, ACP4, INKA1, IRAK3, GAS1, SETD1B, PWP2,
CES1, TSPAN12, LEFTY1, SLC22A13, ENY2, MPLKIP, PCDHB5, MAGEB2, IFIT1B, OR4X2, OR5AC2, MICA, PTGDR, ERVFRD-1, TREX1, HDGFL1, ADAMTSL2, ISOC2, DIPK2A, KCNQ5, PIGQ, NHLRC4, GDNF, CCDC85C, AMPD3,
PHGDH, TMEM231, PRCC, BPNT2, KRT79, TNFSF12, MUC20, DNMT3B, RDH10, DRD1, RBBP7, CCDC9B, TTC13, ARV1, ADGRF3, CDCP1, CH25H, ZBTB7B, MCL1, SLC5A10, ADAMTS16, TARP, GABRD, TFAP2C, ARFIP2,
CDPF1, TNFRSF1A, MAFG, MRPS24, STK25, UCN, OPN3, GALNT18, GLYAT, KLHDC9, CACNA2D4, RAB7A, GABBR2, GDF5, C1QC, UBL4B, UBE2Z, ASAH1, KHNYN, NTN3, MAD2L1BP, PANX3, BCO1, CDH17, KRT71,
ADO, NHSL1, SMIM29, PREX1, FUT1, TMEM198, AJUBA, TNIP2, CACNB1, LFNG, SEC22C, PTGFR, AJAP1, POT1, MNX1, LRPPRC, LONRF2, EIF4G2, PARD6B, PTH1R, RNF213, TRIM42, ESCO1, SACK1F, AFG1L,
GSC2, SAMD5, DEGS2, GDF6, MPIG6B, GFI1, ANKRD13D, NEU2, EIF4EBP2, PRLHR, FOXRED2, ITGA3, SPNS3, SMC1B, BPHL, CCDC85A, PPP3CA, B4GALNT4, SYNM, TMOD2, RGMA, CDK13, FZD5, C1QTNF5, ASIC2,
NOTUM, EFNB3, USP47, RHOU, CREB1, HNMT, FASN, RSKR, EME2, HGSNAT, GFRA4, TNFRSF11B, OXLD1, CCDC137, CD93, C1QL1, HSPA4L, MAP3K8, EXT2, MX1, CCNE1, TUBA8, AFF4, RABGAP1L, SGSM2,
IFFO1, PLPP3, GDE1, TBX4, DIDO1, MT3, ZMAT4, HECTD2, ANGPT4, AFF2, CSPG4, TEX19, TXN2, ASTN2, CD200R1, FBXL22, ARMC2, CASS4, KMT2C, SERPING1, CTSZ, FAM131A, LOC107985101, S100G, SLC13A3,
BLOC1S4, DLG5, ORC6, DCAF12, TSPEAR, CLTB, HABP4, YPEL3, CNIH3, MYO7A, SLC38A1, SH3TC1, SLC6A20, CDK7, VAC14, AQP6, ANKRD55, NLRP3, POLD4, SARM1, PEDS1, NPFF, ALDH5A1, EIF3A, CADPS2,
ARHGAP12, OR4A16, FST, IER2, TMT1B, GPR135, SLA2, GPR137, KCTD6, ZCCHC12, RXFP4, PLSCR1, FNTA, MC1R, CLDN4, TTR, COL15A1, SOX5, PFN2, TFEB, EIF4E3, SMARCD2, FLVCR1, ING3, B4GALT1,
TNS1-AS1, MAN2B2, SSH1, CTSB, MAP3K10, SH3GLB1, PROB1, PPP1R3E, RAPGEF3, ZNF423, NEURL2, CYB5R2, CEP63, H1-10, SKIL, SERPINB1, RASSF3, CEBPD, CAVIN1, KCNC2, DDX59-AS1, TMT1A, PARP12, POLL, ATP2B1,
CDH22, NAV3, USB1, PLP2, TCF24, FAM222A, ACTC1, ST8SIA1, TRAPPC14, SANBR, DBNDD1, PXK, SLC71A1, SPDYE21, LRP2, NOG, PTCRA, LZTS1, MMAA, ABCC9, PCNX4, SOAT1, FRYL, MVB12B, ETV2,
CLSTN1, TSPAN14, TRIM15, CDR2, KLHL10, NLRP4, OPN1MW3, CCDC85B, NALCN, SGTB, NLN, EGLN3, RTL5, CTAG1B, BCL2L11, CCSAP, KLHL33, NR1D1, TSLIG3C, FAM177A1, LIN28A, MYBPC3, TECR, RAP1GDS1, FOXD2,
SCO2, SLC27A4, NUDT19, INHBB, RBM3, AGAP3, SGO2, FGFBP3, LTK, TWSG1, TNFSF10, VCPKMT, MBD5, CALM2, DOK7, THSD7B, PTP4A1, BMP7, SLC49A4, CLCNKA, GPRIN3, CHCHD10, ACHE, RNF138, C1GALT1,
TMEM43, SIDT1, GREP1, CALHM1, E2F1, NELFB, TRIM33, FRRS1L, NYAP2, SEC13, SSTR5, MXD1, RUSF1, PTPRJ, SC5D, PCDH20, RORC, AGO1, WFDC8, HINT2, SAP18, CUEDC1, LGR4, KCTD12, RYR1,
FPR2, FHDC1, H2BC5, CFAP92, IRX4, PTGIS, FOXP3, RNF19A, L3MBTL4, GPR180, C1QL4, SLC22A23, SIGLEC9, S100B, SMOC2, DNAJA4, MAPRE2, TCN2, SLC44A5, PDPK1, PSAT1, PRPH2, SLFN12L, SNX25, TAF7L,
GARIN4, PLBD1, NUFIP2, AKIRIN1, CCDC88C, ACAD10, CD27, SCUBE2, SEMA4F, ACLY, TAAR8, TONSL, NUDCD1, KDSR, SSTR2, CDR2L, RASSF9, CFAP97, SH3D19, LRRC7, PNMA8B, MORC1, MALL, ITGB8, ABCB10,
VSIG2, RARRES1, CCDC122, MYO15B, EPHX3, LOC124905743, GPR137C, RBP7, GIMAP7, TMEM213, CYP2J2, PPCS, OR8D1, XAF1, DGKD, SLC22A2, IL17B, HRC, SLCO1A2, ARHGDIG, TAS2R14, SLC22A16, IL10RA, PADI4, RPLP2,
TFF2, NOTO, FDPS, FGF21, SLC13A2, CARTPT, XKR8, MEN1, PRSS38, HCN4, CTSO, NKPD1, FYRD1, CEP135, PCIF1, DAG1, SUN1, ELMO1, CACNA1E, DMPK, ZCCHC14, IQSEC1, PROM2, MKRN2OS, ACD,
GABRA2, ATP2A1, ZNF496, SLC22A3, SMIM32, P4HTM, WNT9B, TSHZ3, SLC35F3, GPATCH8, RIPK3, PRR30, CCNT2, PDE11A, SIPA1, LDLR, CST3, SSR1, SLC25A52, PLEKHH3, TMEM278, NOS1AP, USP25, ZNF24, MNDA,
CMTM5, NCBP2, NCBP2AS2, UNC93A, PTPN20, AKTIP, TEKT4, OR10H2, CHML, RNASET2, NRBF2, NMRK2, APIP, UBA5, ACAD11, PDIA2, MREG, OXTR, CYP8B1, TMEM132C, CRYBB3, CABP7, ABHD17A, KCNH8, OPN1SW,
COQ8B, PPP1R3D, FAM217B, DLGAP3, UBAC1, AXL, SH2D3C, CCT2, RNF217, UST, SOS1, OPHN1, PTPMT1, SRMS, FASTK, WDR20, ZNF280C, ZNF8, SEC31B, PIP4K2A, FSCB, AREG, G0S2, TP53I11, WASL,
FNDC4, DHRS9, DLEU7, MRC2, BOLL, PROC, CCDC92B, L3HYPDH, PDZD8, GNPTAB, INTS8, NR5A1, RIBC2, SYT10, PLEKHA2, TCTA, GAREM1, AURKAIP1, PHACTR2, TM7SF2, PPL, SPTLC2, PURG, MIER1, DNAI4,
NANOS1, RNF220, NECAB3, SLC61A1, PIP5K1B, RMND5A, GYG1, HTRA3, STIL, ARFIP1, SGPP2, IGF2R, FXR2, SNRNP25, GZF1, GLS2, LHX2, URB1, LRRC55, ADRB2, CD79B, NOD1, HTR7, B4GALT2, FBXW4,
PAQR3, NPPC, DRC10, DNAJC1, CLVS2, DNM1L, FBXO41, EGLN1, AIFM2, UBR3, LIMD1, AKAP1, IL22, DGAT2, ALKAL2, IGFBP5, PDHA2, WRN, PFDN4, HSPD1, FRMPD1, RUNDC3B, PRKAR2B, ZBTB45, RGS11,
NHERF2, TLE6, EPS8L3, RMP64, MIURF, TIMP2, CYP2R1, SCN4B, CGGBP1, RDH8, TDRD6, CALHM6, KLF14, CCNJL, SAV1, SSTR3, ST6GALNAC3, TFAP2E, LBX1, SLC2A8, AGPAT2, LIF, GNA12, LIN54, TAF8,
ADRM1, ACADS, PCDH10, CARD19, NOTCH1, SMIM10L2B, ENTHD1, CNTROB, COG1, RFX3, ITPR2, SPICP3, CEP44, FBXO8, VPS35, SLC38A8, PCK1, PKP1, SNRPD2, DPP7, ZNF511, TUBGCP2, TMEM238, IPO4, NAGK,
CUL4A, PCDHB16, SERPINF1, ASB16, TEX35, RIPK2, COMMD2, NPHS2, NUBP2, UBL4A, SMARCD1, USP28, PLCXD1, ACTL7B, SF3A3, TRIP6, LRTM1, TEAD1, COG6, RHOT2, P4HA1, HSPE1, RPRM, ACBD3, SLC47A1,
DAGLB, BPIFA3, KIF27, IL10RB, CD22, DNAJC13, LINGO4, TMEM45A, CLSTN3, PGAP3, SHMT2, TNFRSF13B, PRUNE2, HSD17B11, PYY, AQP11, ARHGEF7, SNX27, FAM234A, TRAM1, SBK1, TRIB2, ZFPM1, SAMD11, OOSP1,
WFDC1, ATP6AP1, FCHSD1, SLC13A4, DEFB119, SLC39A7, EGFL8, SNX33, PIERCE1, SUSD2, HTR5A, MLYCD, SLC39A13, KIF20B, CSK, DYNC2I1, WDR64, NDUFA6, TSFM, GRK2, CDH2, SOWAHD, TMEM88, PKLR, MYCN,
KCNAB1, SLC46A2, KCNK7, HOOK2, AMER1, KCNIP1, CHLSN, PRSS22, RASSF7, SCN1A, FOXR2, ABCE1, ANAPC10, SCAND1, ACE, FERMT1, FGFR3, AGRN, KISS1R, HECTD1, RET, MAPK4, STK10, RSPO3, RGMB,
TRIM68, PPP1R14A, ARRDC2, UNC5D, VAV2, ZNF319, NAAA, RRAS, TGFB1, AGO4, SMURF1, ASS1, TADA2B, NCBP1, ANK1, SLC40A1, KYAT1, CENPB, EPN3, SCFD2, ZNF575, SH3BP5, HOXA4, GDF11, SAP30,
KCNK4, FN1, NHEJ1, EPOR, GALNT15, AGRP, HCRTR1, ZNF367, CSHL1, AMHR2, PODXL, ZCCHC2, SCYL2, ALPL, FZD10, PINK1, ZBTB46, SLC25A28, CCL28, PAFAH1B1, ANKRD10, GOT2, LARGE1, PRKX, MPPED2,
CEP78, GFOD1, KANK2, SDC4, SNAPC4, STK4, DUOX2, MCRS1, GRM4, CNTNAP4, RAMP2, PKMYT1, CFAP99, MAGOHB, ARTN, ZNF574, GSPT1, HCAR1, SIX5, IER5L, ESYT1, CEMIP2, KCNJ12, MOSPD1, RPAP3,
CHAC1, SPG11, ZBTB12, CKB, TANC2, UHRF1, ZNF213, FAM171A2, CDCA3, USP5, ECEL1, GNA13, OR8B12, MANSC4, KIDINS220, SPO11, HPDL, TBCC, FBXO3, DTX1, NKAIN1, UBE2V1, FGF16, DNAH9, GLG1,
TEX261, ZIC4, ARMH3, FFAR3, LRRC38, BACC1, RIN2, GBP2, AUH, MPP2, MORN2, PLXNA1, EMB, NANP, NINL, STC2, TSLIG1, QSOX1, UBE2Q1, ADGRA3, DKK3, IQCK, CTSA, MCUB, AZIN2,
ANAPC13, MRI1, NCOA7, FLT3LG, SEMG2, RPS6KL1, FBXW5, PRKD1, CDK1, EVX2, TTC39B, RBSN, G6PC3, SOWAHA, FZR1, HOATZ, HTATSF1, MSI1, NFILZ, PIDD1, DPH2, MED14, SDF2L1, NUDT1, JAKMIP3,
SCEL, SERTM1, SOCS4, ARHGAP9, FSCN1, OTOF, DSE, MCM8, TRMT6, RILPL2, CFL2, SHH, DGUOK, ASCC2, NME2, GATAD2A, ADAMTS18, PDE6C, GORASP1, TTC21A, KIFBP, HFE, ORC4, CREB3L3, TRIM63,
ZSWIM6, FAM3C, TMEM51, RNF224, INVS, ERP44, DDX6, NAPSA, GARIN3, SAMTOR, MAD1L1, ZFPM2, TNNC2, DHRS7, MICALL1, SFT2D3, ATG3, GAB3, MZT2B, EPHB3, REEP4, H2AC19, TMEM200C, TECPR2, CINP,
PARM1, PCCA, ZBTB8A, NPRL2, METAP2, LRRN2, CELF5, EEF1AKMT4, LNPK, CCDC142, NEIL1, PPARGC1B, MUC6, HPSE, NEXN, LCMT2, CLEC3B, CDK5R2, POLE, P3H3, EFS, PCYOX1L, SLC45A4, RHBG, DNAH7,
FOXS1, AP3B1, CFAP73, POLG2, ZNF521, CAVIN3, SLC1A4, GSG1L2, OAF, MIA3, JAKMIP2, RNF214, KCNA10, CORT, FTO, H2AC20, CENPM, CAMK1G, SLC25A27, CYP39A1, RIMBP2, PDK3, ZNF233, TTLL10, COX18,
DEFB4B, CCL27, CHGA, GPS1, GNA11, NUDT16, TM2D2, ATP13A3, NCOA4, CFAP36, TFAM, MAN2C1, TUBA4A, SCIMP, TAS2R10, GPR155, CCDC171, CDKL1, PTGES3L, MTMR3, NFS1, ROMO1, NOD2, PDHA1, BMP15,
TSBP1, GPNMB, SUPT20HL2, MPZ, EBF3, ADRB1, STAB1, ANO1, TIMM8B, IL9, RPL15, ELP6, EEF1A2, ALDH1L1, AGTRAP, VWC2, HEXB, USP50, POLR2G, NKD1, CHD1L, WDR13, ADNP, ZNF641, USP51,
ZNF532, RIN1, KCNMB3, PRKCA, RHPN2, PLA2R1, RLN3, EXOC1L, PRRG3, SNX18, TPM2, CROT, HSPA12B, ZDHHC23, CGN, SDHC, BTBD1, MAST3, MAN2A2, MEFV, WDR45B, ENTPD7, CCDC89, CRYBA4, ZP2,
ZNF76, TRIM11, RPEL1, NR0B2, FCRLB, IRAK1, PAQR8, ACTG2, FBXL4, KCNJ4, NT5C, SPRYD3, CCNT1, COMMD9, UBE2B, TBX15, MSGN1, PLA2G10, ANG, PLEKHG3, ETNPPL, THY1, SLC18B1, TTC7A, CXADR,
NRGN, PRKCG, PPP1R9B, PXMP2, FAM236B, TAOK3, STRIP1, SCARB1, LACC1, ZZEF1, APOBEC1, MTA1, TMEM179B, ATAT1, SPMIP11, LOC112694756, TAF3, NUDT14, RSPO2, LTBP4, COX5B, ASB10, THBD, PROK2, BAD,
PRDX3, CIMIP2B, CRB3, VEZT, FGD6, COL4A2, COL4A1, ANXA8L1, LMBRD2, GRAMD1A, VSTM5, GBP4, ITM2C, FNIP2, OR7G2, GPR31, CLDN20, JAK3, OR10A2, IFIT3, NDUFB9, TATDN1, GARIN1B, MRPL23, ODF2,
USP18, ZNF354C, UBL5, STEAP1B, UBE4A, NODAL, INF2, CALHM3, NKX2-2, TMEM125, ZNF23, COL6A1, DNTT, SLC9A3, MOXD1, NAPB, MFAP4, ZNF385A, FAM20A, TEKT5, DCAF10, SOX14, CARD14, TRIM35, ADAM18,
PDE4D, GAPDHS, MAPT, CD5, CHRNB3, GET3, GPR68, P2RX6, SVIP, PNMA8C, SLC25A34, SELENON, FBXL17, DYRK1B, PPBP, GPC1, NUP188, DOLK, PTGIR, ANKS6, ROCK1, TMEM25, MIEN1, SNX24, CCNQ,
STK32A, LRRC8B, ALPK3, SLC23A3, S100A14, CLCA4, KIAA0319L, NCDN, RNF139, STK32B, ZNF786, CDH15, OR51F1, RHOB, TDRD3, ANGPT2, MAPK8IP3, SLC68A1, TPI1, TMED3, XYLT2, AKAP6, LDLRAD2, TRIB3, KCNQ3,
PDZK1, CD160, PFDN6, SLC1A3, CFP, SLC25A2, DCTN1, VAMP5, TMEM209, SSMEM1, TXNDC5, MRPL41, UXT, FBXO31, HEPHL1, SIGLEC1, PDCD2, GABRP, CCDC192, NALF2, STKLD1, GPR37L1, GRSF1, APLP2, MIS18A,
SBNO1, B3GNT9, SHROOM3, ATRAID, TAF4, GRB2, KCNE3, CABP1, XPO4, MUSK, CBX4, PITPNM1, OBSCN, SERGEF, SEC22A, KIF23, RASL11B, ACSL3, TOX3, TXNRD2, TJP1, ARFGEF1, TGM2, OTUD3, RHOA,
PLD2, GPR101, OMP, ITIH6, ABCB6, GNA14, CENPH, RPUSD1, CHTF18, ANKRD33B, PLK2, NID2, TBC1D15, BAX, FBXL14, EFNA4, CHPF, RCE1, VSTM2L, EGF, DRAM1, IQGAP2, IPMK, DYNLL1, IHH,
OSBPL8, SAPCD1, DDX41, PENK, RBM24, P4HB, TANGO2, ARVCF, MAN1C1, LDLRAD3, BOC, HLF, PCP4, CA5A, SMCHD1, MCF2, DCAF5, CASKIN2, EFCAB13, ALKBH1, SLIRP, PPP2R5B, ADAMTSL3, SLC60A1, THSD7A,
GUCA2B, RMDN3, PARD6A, SLC16A7, CDKN2D, TEPSIN, NDUFAF8, BICDL1, SCGB3A1, TRABD, UTP25, APOL6, RFT1, CHST11, ENTREP2, GBX1, FBXO22, DRAXIN, NRG4, TMEM266, NACC1, IDH2, TLR5, GUCY1A2, HSD3B7,
GBP5, DLK2, OS9, EIF4A3, WNT10A, IFT56, PNPLA6, EIF5A2, ADAMTS14, SMPD1, HTR3A, ALS2CL, TMIE, CIMAP1C, TRIM23, AMFR, TMEM117, SYNC, WEE2, ISM2, MYOM3, RD3, DDOST, CDC23, SRPK3,
SPACA4, CX3CR1, POU3F1, OAS2, NOSTRIN, SYTL1, PRLH, LTC4S, CCL19, KCNMA1, CEBPE, MS4A6A, SLC39A4, TMEM121, EMC3, FANCD2, NCF1, CHCHD7, SYCP2, GMPR, PPP3R2, MB21D2, GPR108, MSX1, MYF6,
PLIN1, TMEM54, ZNF800, WNT2B, DDHD1, EVI5, CDCP2, OBSL1, ZNF654, KIF5C, HERPUD2, SERHL2, NUDT12, TOP1MT, GABARAPL1, CRYGA, UAP1L1, PDE3B, PLXDC1, GPCPD1, SMAP2, MFNG, PTGER1, IL10, BAG2,
SERPINA9, NRSN2, FABP3, CCT4, SPC24, DENND1A, DENND4B, ZNRF4, RND2, COG3, RHOV, SPIN4, XRN2, FOXO3, LRRC75A, GPR146, KIRREL2, ZNF628, SLC1A2, VIT, C2CD4D, ANKRD2, RPRD2, RBP4, MLLT11,
C2CD2L, SLC35E3, RPL18A, UNC119B, DDX47, LSMEM1, TRAF3, XKR5, TMEM161A, LATS2, MSMP, NDUFS2, SAPCD2, PNMA8A, MAP3K4, SRD5A1, RNPEP, GK, SLC12A3, SMG9, VAV1, ONECUT1, EIF3I, TMEM234, PEX11B,
LINGO1, MMACHC, PLEK, CRACR2B, GOLM2, VPS4B, RC3H1, GRPR, CRIM1, COL8A1, NRAS, P3R3URF, PDE10A, AFG3L2, BEND7, FAAP100, TMEM119, PI4KA, DDI2, VN1R4, RHEBL1, KIF26A, PTGDS, HRNR, RINT1,
OR8H3, MGP, CTNNA1, PBLD, STRA8, TOR4A, FMOD, AP1S1, DCC, MLST8, SUMF1, DEFB115, SLC35G5, PFN3, GDF2, SERINC4, FGF17, ARMCX2, OR4D2, BIN1, HSPB2, TMEM141, SFTPA2, MPP3, PIKFYVE,
ARL6IP1, PDE8B, TMEM160, OR7A17, KCNMB4, SLC19A3, COMTD1, ZAR1, SPMIP7, UNC79, RASGEF1B, MRPS14, S100A3, PLXNA3, GABRG3, SACK1B, MYO5A, HAND1, FAM209B, GLB1L2, GCM2, CDH24, ENKD1, PADI2, LMO3,
GPER1, REP15, TGFA, DUS2, LY6E, MLIP, BICRA, TBC1D16, RBM38, CCDC40, GJB5, PIPOX, BEX4, SLPI, OR4C12, IQCF6, CLU, GPX4, SLC6A1, GRIN2B, MEGF11, SPSB1, FBXL19, DSCC1, SLC38A5,
SNRNP40, IL31RA, CFAP161, LENG9, LY75-CD302, PRNP, MRPS26, EVC2, ITGB7, SDCCAG8, ACADL, MYL12B, CAMKK1, GABPB1, CHD6, PDE7A, SLC7A6OS, PRMT7, SLC16A9, TRIM67, AIF1L, ATP9A, RNASEH1, WNT3A, ERGIC1,
PIK3R3, DDX4, TMEM98, EIF4EBP1, IGFBP3, PIK3C2A, ZFR, SNX8, SEMA6B, STAU1, KIF13A, CNBD2, PGLS, PTHLH, TMEM200B, SHMT1, ACSL4, SLC7A8, SCAF1, DLL3, ELAC1, TRAM2, PRDM8, TSPYL5, CD2AP,
SPACA1, TOGARAM1, ERCC5, CDO1, ASXL1, PLAAT5, BRWD1, MESP1, NIBAN2, TMEM205, HPCAL1, MRPL48, RASGEF1C, SMARCE1, SIAH2, DISP3, KCTD21, AP2S1, KLHL34, CEP85L, ITM2B, NRCAM, CD70, ASB13, SNAI3,
TTK, ANO6, EXTL1, PSAPL1, SHISAL2A, LAPTM4B, CA3, RAVER2, GLIS1, PDZD4, ELMOD1, TEX13B, TP73, TINCR, LRRC8C, RUMY4, ANKRD23, SLC7A9, NOP2, FAM89B, RNASE13, TMEM200A, P3H2, USP35, SEC14L3,
DIP2A, MGMT, SCRN1, FBXO30, XKR6, GLRB, MOGAT2, ADCY6, RNF38, ATP11A, ST3GAL3, SLC25A10, PLEKHO2, TRIM32, INPP5J, HYCC1, LEPROT, GPR63, ZNF407, SATB1, GFER, NOXO1, GLIS2, SAMD15, TINF2,
SLC6A17, TGFBR2, PHKB, ITFG1, VWA1, MON2, TNKS2, H1-5, CDX1, CNNM2, FBN2, DDX51, BRCC3, BLVRB, PPP1R12A, ARID5B, SIM1, SRD5A2, GFPT1, ETHE1, SOX21, LAMA5, WWC1, ZFYVE9, MAOB,
OPTN, UFM1, POMC, PSPH, GALK1, NFIB, TRMT10C, TMTC1, GCDH, SLC12A5, PGRMC2, PPIC, AP3M1, PWWP3A, CDHR1, TMEM52, FEZF1, ADAM17, LRP5, IRX2, NR4A3, GUSB, LRP12, HUS1B, GHR,
DIPK2B, ING1, OR6B3, PTK7, ZFYVE28, TMEM120A, ERBB4, FCHO2, PGGT1B, KRT34, ADCY8, DEGS1, SPHKAP, BEAN1, F2RL1, NDUFS6, MRPL36, GALNTL6, MEAF6, PRKDC, RUFY4, EPHB1, DBH, CSRNP2, SLC35E1,
CCL23, TNIP1, RRAD, INPP5E, SPAG7, AMER3, CDCA8, NTS, FEZ2, DOK6, FMN2, STK39, PTPRM, KXD1, PCCB, MATN4, SUPT16H, ABLIM3, TFF1, OSBPL9, ACTRT2, SPATA17, DZIP1, PKN1, SMYD1,
UBTD2, TCF19, PTGES2, SEPSECS, XPO1, MRPL33, TMEM164, SPC25, ARHGEF28, ATP1B2, NAB1, ADD1, SNRNP70, FAHD1, CUL9, THTPA, UNC13C, PRMT8, CPEB2, PLEKHH2, STXBP1, HSPB7, UFL1, FAM110D, MINDY2,
ZDHHC9, RBBP4, OR4C45, FBRS, THRB, ACKR1, MED12L, NFKBIA, SUDS3, ICA1, ID2, ITPR3, ODAPH, GADD45G, NRG2, CALY, ST3GAL2, GLTP, CPNE2, RBM20, NR1H4, ATP5F1D, REG1A, NPHS1, SYTL4,
ARHGEF5, PANK1, MRPL14, DUOXA2, MYO3A, ZNF276, DCLK3, PLXNC1, SLC27A5, SFXN1, FBXL2, CCNH, PLOD2, PPP1R17, TAF9, SMIM7, CNOT2, LRRC17, GATD3, ZNF335, GET4, INHBA, DCST2, LPIN3, APCDD1,
NDUFS5, CUX2, SLBP, TRIM36, INTS6, SLTM, MTIF2, MAP2K5, ZDHHC16, ECHDC3, ADCYAP1, SLC35D2, SNX9, PXDN, MLEC, FADD, DYNC1LI2, DGKI, GTF2B, NPAS1, ELAVL2, METAP1, COL12A1, USP15, SACK1E,
SPAG4, SLF2, POLR3K, DAB2IP, PRMT6, IL1RAPL2, BIRC2, CORO6, CBFA2T3, CAPN15, ADH7, CLCN4, GGCT, PTGFRN, XTBD1, PIGG, TLCD3B, SERTAD3, DRD5, CBL, CARD9, DSG1, LPAR6, SEMA7A, EP400,
OR56B4, TARDBP, LIPG, MTUS1, SMAD7, PTX4, TMED4, TOR3A, CCDC13, SPEF1, OR2H1, SARDH, CALCOCO2, ARC, CASTOR2, GNG4, NFAM1, FAM3A, CLPSL2, GAREM2, TINAGL1, ELF4, SCAI, PELP1, SWT1,
TRMT1L, SLC25A39, DSG2, N4BP2, FADS2, BNIP2, METRN, SYT12, ITGA5, SPINT4, EPHB2, CATSPER4, LMTK2, ALS2, FOXN4, QNG1, PROKR2, JSRP1, CD8A, UPP2, PHC3, PCBD2, POLR1F, TRIM65, TGM5

Gene set: Zic3
Zic family member 3. This gene encodes a member of the ZIC family of C2H2-type zinc finger proteins. This nuclear protein probably functions as a transcription factor in early stages of left-right body axis formation. Mutations in this gene cause X-linked visceral heterotaxy, which includes congenital heart disease and left-right axis defects in organs. [provided by RefSeq, Jul 2008] (NCBI Entrez Gene Database, 7547)
Link: https://ncbi.nlm.nih.gov/gene/22773
